Organism: Danio rerio
Source: Gene Ontology annotations
Aspect: cellular component
Evidence codes: IBA biological aspect of ancestor; IEA electronic annotation

Genes annotated directly (3):
- pcid2 (PCI domain containing 2): part of, IBA
- mcm3ap (minichromosome maintenance complex component 3 associated protein): part of, IBA
- eny2: part of, IBA; IEA

GO term: transcription export complex 2
A protein complex that couples SAGA-dependent gene expression to mRNA export at the inner side of the nuclear pore complex (NPC). The TREX-2 complex is tethered to the inner side of the NPC via the nucleoporins Nup1 and Nup60; in S. cerevisiae it contains Sac3p, Thp1p, Sem1, Sus1p and Cdc31p.
Identifier: GO:0070390
Synonyms: Sac3-Thp1-Sus1-Sem1-Cdc31 complex; TREX-2 complex
Parent terms: is a nuclear protein-containing complex
